Organism: Schizosaccharomyces pombe
Source: PomBase single-locus phenotype annotations

Genes whose perturbation gives this phenotype (2):
- dnm1 (dynamin-related GTPase Dnm1): dnm1delta (deletion, microscopy) PMID:37540145
- atg44 (mitofissin Atg44): atg44delta (deletion, microscopy) PMID:37192628; atg44delta (deletion, microscopy) PMID:37540145

Further genes annotated to more specific terms (4):
tea2, cyr1, yta4, ptc4

Phenotype: abnormal mitochondrial fission
A cellular process phenotype observed in the vegetative growth phase of the life cycle in which mitochondrial fission, the division of a mitochondrion into two or more separate compartments, is abnormal.
Identifier: FYPO:0004340
Synonyms: abnormal mitochondrial division; abnormal mitochondrial fission during vegetative growth
Parent terms: is a abnormal cellular process during vegetative growth
Child terms with annotated genes: delayed onset of mitochondrial fission during cellular response to hydrogen peroxide (1); increased mitochondrial fission (3)
